# midbrain-hindbrain boundary structural organization

Organism: Danio rerio
Source: ZFIN single-gene phenotypes, by affected structure or process
Aspect: biological process

The process that contributes to the act of creating the structural organization of the midbrain-hindbrain boundary structure. The midbrain-hindbrain domain of the embryonic brain is comprised of the mesencephalic vesicle and the first rhombencephalic vesicle at early somitogenesis stages. An organizing center at the boundary patterns the midbrain and hindbrain primordia of the neural plate.

Genes whose perturbation gives this phenotype (1):
- rpl11 (ribosomal protein L11): (disrupted) WT + MO1-rpl11 ZDB-PUB-090112-14

Identifier: GO:0021552
Synonyms: MHB structural organization; midbrain-hindbrain boundary structural organisation
Parent terms: is a anatomical structure arrangement; part of midbrain-hindbrain boundary morphogenesis
